# cited1

Organism: Homo sapiens
Source: Harmonizome dataset GeneRIF Biological Term Annotations
Set type: biological term
Association: gene-biological term associations from literature-supported statements describing functions of genes
Measurement: association by literature curation

Cbp/p300-interacting transactivator, with Glu/Asp-rich carboxy-terminal domain, 1. This gene encodes a member of the CREB-binding protein/p300-interacting transactivator with Asp/Glu-rich C-terminal domain (CITED) family of proteins. The encoded protein, also known as melanocyte-specific gene 1, may function as a transcriptional coactivator and may play a role in pigmentation of melanocytes. Alternatively spliced transcript variants have been described. [provided by RefSeq, Jan 2009] (NCBI Entrez Gene Database, 4435)

Genes (4):
- BRAF (B-Raf proto-oncogene, serine/threonine kinase)
- CITED1 (Cbp/p300 interacting transactivator with ED-rich tail 1)
- CREB1 (cAMP responsive element binding protein 1)
- TOX3 (TOX high mobility group box family member 3)
